Gene set: U12-type spliceosomal complex (GO:0005689)
Species: Danio rerio
Database: FishEnrichr library GO Cellular Component 2018
Set type: genes annotated to a Gene Ontology cellular component

Genes (17):
- lsm7 (LSM7 homolog, U6 small nuclear RNA and mRNA degradation associated)
- phf5a (PHD finger protein 5A)
- rbm41 (RNA binding motif protein 41)
- rnpc3 (RNA-binding region (RNP1, RRM) containing 3)
- sf3b1 (splicing factor 3b, subunit 1)
- sf3b2 (splicing factor 3b, subunit 2)
- sf3b4 (splicing factor 3b, subunit 4)
- sf3b5 (splicing factor 3b, subunit 5)
- sf3b6 (splicing factor 3b, subunit 6)
- snrnp35 (small nuclear ribonucleoprotein 35 (U11/U12))
- snrnp48 (small nuclear ribonucleoprotein 48 (U11/U12))
- snrpd1 (small nuclear ribonucleoprotein D1 polypeptide)
- snrpd3 (small nuclear ribonucleoprotein D3 polypeptide)
- snrpd3l (small nuclear ribonucleoprotein D3 polypeptide, like)
- snrpg (small nuclear ribonucleoprotein polypeptide G)
- zcrb1 (zinc finger CCHC-type and RNA binding motif 1)
- zmat5 (zinc finger, matrin-type 5)
